Organism: Xenopus tropicalis
Source: Alliance of Genome Resources disease annotations
Evidence codes: IEA electronic annotation

Associated genes (1):
- rtel1 (regulator of telomere elongation helicase 1): implicated via orthology, IEA based on RTEL1 (Hsa)

Disease: childhood astrocytic tumor
Identifier: DOID:3079
Synonyms: juvenile astrocytoma; pediatric astrocytoma
Parent terms: is a malignant astrocytoma
